Organism: Xenopus tropicalis
Source: Alliance of Genome Resources disease annotations
Evidence codes: IEA electronic annotation

Associated genes (3):
- bcl2 (B-cell CLL/lymphoma 2): marker via orthology, IEA based on Bcl2 (Rno)
- f13a1 (coagulation factor XIII, A1 polypeptide): implicated via orthology, IEA based on F13A1 (Hsa)
- mdm2 (MDM2 proto-oncogene): marker via orthology, IEA based on Mdm2 (Rno)

Disease: priapism
A peripheral vascular disease characterized by blood trapped in the penis that is unable to drain.
Identifier: DOID:9286
Synonyms: mentulagra; priapisms
Parent terms: is a penile disease; is a peripheral vascular disease
